# respiratory chain complex IV assembly

Organism: Danio rerio
Source: Gene Ontology annotations
Aspect: biological process
Evidence codes: IBA biological aspect of ancestor; IEA electronic annotation; IMP mutant phenotype

The aggregation, arrangement and bonding together of a set of components to form respiratory chain complex IV (also known as cytochrome c oxidase), the terminal member of the respiratory chain of the mitochondrion and some aerobic bacteria. Cytochrome c oxidases are multi-subunit enzymes containing from 13 subunits in the mammalian mitochondrial form to 3-4 subunits in the bacterial forms.

Genes annotated directly (5):
- coa6 (cytochrome c oxidase assembly factor 6): involved in, IEA; IBA
- coa7 (cytochrome c oxidase assembly factor 7): involved in, IBA
- cox7a1 (cytochrome c oxidase subunit 7A1): acts upstream of or within, IMP PMID:38701784
- sco1 (synthesis of cytochrome C oxidase 1): involved in, IEA
- sco2 (synthesis of cytochrome C oxidase 2): involved in, IEA

Further genes annotated to more specific terms (12):
coa3a, tmem223, cox20, coa3b, cox18, smim20, coa4, ptpmt1, uqcc6, coa1, coa5, pet100

Identifier: GO:0008535
Synonyms: cytochrome c oxidase complex assembly
Parent terms: is a cytochrome complex assembly
Child terms with annotated genes: mitochondrial respiratory chain complex IV assembly (14)
